bone marrow development
Canis lupus familiaris, Gene Ontology annotations

The process whose specific outcome is the progression of the bone marrow over time, from its formation to the mature structure.

Identifier: GO:0048539
Parent terms: is a tissue development; is a hematopoietic or lymphoid organ development; part of bone development
Aspect: biological process
Evidence codes: IEA electronic annotation

Genes annotated directly (3):
- LRP5 (LDL receptor related protein 5): involved in, IEA
- LRRC17 (leucine rich repeat containing 17): involved in, IEA
- PTPRC (protein tyrosine phosphatase receptor type C): involved in, IEA
